Organism: Rattus norvegicus
Source: Rat Genome Database, Mammalian Phenotype annotations

Genes whose perturbation gives this phenotype (1):
- Mstn (myostatin): PMID:25640143

Further genes annotated to more specific terms (1):
- Pparg (peroxisome proliferator-activated receptor gamma)

Phenotype: increased skeletal muscle mass
increase in the physical bulk, or total amount of matter contained within skeletal muscle
Identifier: MP:0004818
Synonyms: hypermuscularity
Parent terms: is a abnormal skeletal muscle mass
Child terms with annotated genes: increased skeletal muscle size (1)
